Panulisib
Homo sapiens, Probes & Drugs

Targets (6):
- ACVRL1 (activin A receptor like type 1): inhibitor; biochemical pActivity 7.33
- MTOR (mechanistic target of rapamycin kinase): inhibitor; biochemical pActivity 8.36
- PIK3CA (phosphatidylinositol-4,5-bisphosphate 3-kinase catalytic subunit alpha): inhibitor; biochemical pActivity 8.66
- PIK3CB (phosphatidylinositol-4,5-bisphosphate 3-kinase catalytic subunit beta): inhibitor; biochemical pActivity 6.75
- PIK3CD (phosphatidylinositol-4,5-bisphosphate 3-kinase catalytic subunit delta): inhibitor; biochemical pActivity 8.4
- PIK3CG (phosphatidylinositol-4,5-bisphosphate 3-kinase catalytic subunit gamma): inhibitor; biochemical pActivity 6.69
